# GOMF_RRNA_CYTOSINE_C5_METHYLTRANSFERASE_ACTIVITY

Organism: Homo sapiens
Source: MSigDB 2026.2.Hs, GO molecular function

rRNA (cytosine-C5-)-methyltransferase activity

Members (5):
- NSUN6 (NOP2/Sun RNA methyltransferase 6)
- NSUN5 (NOP2/Sun RNA methyltransferase 5)
- NSUN2 (NOP2/Sun RNA methyltransferase 2)
- NSUN4 (NOP2/Sun RNA methyltransferase 4)
- NOP2 (NOP2 nucleolar protein)

Exact source: GO:0009383
